Organism: Candida tropicalis MYA-3404
Source: Gene Ontology annotations
Aspect: biological process
Evidence codes: IEA electronic annotation

Genes annotated directly (1):
- CHS1 (chitin synthase): acts upstream of or within, IEA

GO term: cell septum assembly
The assembly and arrangement of a cellular component that is composed of peptidoglycan and often chitin in addition to other materials and usually forms perpendicular to the long axis of a cell or hypha. It grows centripetally from the cell wall to the center of the cell and often functions in the compartmentalization of a cell into two daughter cells.
Identifier: GO:0090529
Synonyms: cell septum assembly involved in cell cycle cytokinesis
Parent terms: is a cellular component assembly; is a cytokinetic process
